# Ichthyosis-prematurity syndrome

Organism: Homo sapiens
Source: Orphanet rare diseases and associated genes

A rare, syndromic congenital ichthyosis characterized by premature birth (at gestational weeks 30-32, in general) in addition to thick, caseous and desquamating epidermis, neonatal respiratory asphyxia, and persistent eosinophilia. After the perinatal period, a spontaneous improvement in the health of affected patients is observed and skin features (vernix caseosa-like scale) evolve into a mild presentation of flat follicular hyperkeratosis with atopy.

Associated genes (1):
- SLC27A4 (solute carrier family 27 member 4): disease-causing germline mutation(s), PMID:19631310

Identifier: ORPHA:88621
Parent terms: is a Autosomal ichthyosis syndrome with other associated signs
